GO term: anterior/posterior pattern specification
Species: Danio rerio
Database: Gene Ontology annotations
Description: The regionalization process in which specific areas of cell differentiation are determined along the anterior-posterior axis. The anterior-posterior axis is defined by a line that runs from the head or mouth of an organism to the tail or opposite end of the organism.
Identifier: GO:0009952
Parent terms: is a regionalization
Child terms with annotated genes: somitogenesis (60); anterior/posterior axis specification (30); spinal cord anterior/posterior patterning (2); forebrain anterior/posterior pattern specification (2); rostrocaudal neural tube patterning (37); neural plate anterior/posterior regionalization (9); anterior/posterior pattern specification involved in pronephros development (4)
Aspect: biological process
Evidence codes: IBA biological aspect of ancestor; IDA direct assay; IEA electronic annotation; IGI genetic interaction; IMP mutant phenotype; ISS sequence or structural similarity

Genes annotated directly (32):
- acvr1l (activin A receptor, type 1 like): acts upstream of or within, IMP PMID:12482931
- btk (Bruton tyrosine kinase): acts upstream of or within, IGI with wnt8a, ZFIN:ZDB-MRPHLNO-090812-5 PMID:19471023; IGI with wnt8a, ZFIN:ZDB-MRPHLNO-090812-6 PMID:19471023
- cdx4 (caudal type homeobox 4): acts upstream of or within, IMP PMID:17823612; IGI with ZFIN:ZDB-GENO-080215-1, ZFIN:ZDB-MRPHLNO-060602-1 PMID:17953490; IGI with ZFIN:ZDB-GENO-080715-2, ZFIN:ZDB-MRPHLNO-050509-3 PMID:18234725; IMP PMID:18234725
- celsr1a (cadherin EGF LAG seven-pass G-type receptor 1a): involved in, IEA
- disp1 (dispatched RND transporter family member 1): acts upstream of or within, IMP PMID:12588855
- dlc (deltaC): involved in, IEA
- dld (deltaD): acts upstream of or within, IMP PMID:9007237 | involved in, IEA
- efnb2a (ephrin B2a): acts upstream of or within, IGI with ZFIN:ZDB-MRPHLNO-050522-1, ZFIN:ZDB-MRPHLNO-050523-1 PMID:15797022
- en2a (engrailed homeobox 2a): acts upstream of or within, IGI with en2b, fgf8a PMID:12917294
- en2b (engrailed homeobox 2b): acts upstream of or within, IGI with en2a, fgf8a PMID:12917294
- epha4a (eph receptor A4a): acts upstream of or within, IMP PMID:15797022
- fgf17 (fibroblast growth factor 17): acts upstream of or within, IMP PMID:15196956 | involved in, IMP PMID:15196956; IEA
- fgf3 (fibroblast growth factor 3): acts upstream of or within, IGI with hnf1ba, fgf8a PMID:15342476
- fgf8a (fibroblast growth factor 8a): acts upstream of or within, IGI with en2a, en2b PMID:12917294; IGI with pax2a PMID:12917294; IMP PMID:12917294; IGI with hnf1ba, fgf3 PMID:15342476 | involved in, IEA
- fgf8b (fibroblast growth factor 8b): involved in, IEA
- frmd8 (FERM domain containing 8): acts upstream of or within, IGI with wnt8a, ZFIN:ZDB-MRPHLNO-090812-3 PMID:19572019; IGI with wnt8a, ZFIN:ZDB-MRPHLNO-090812-4 PMID:19572019
- her7 (hairy and enhancer of split related-7): acts upstream of or within, IGI with her1 PMID:12117818
- hnf1ba (HNF1 homeobox Ba): acts upstream of or within, IMP PMID:12835397; IGI with fgf3, fgf8a PMID:15342476; IMP PMID:15342476
- igf1ra (insulin like growth factor 1a receptor): acts upstream of or within, IMP PMID:15602699
- kat6a (lysine acetyltransferase 6A): acts upstream of or within, IGI with ZFIN:ZDB-MRPHLNO-051221-3, ZFIN:ZDB-MRPHLNO-080925-1 PMID:18469222
- kdm6al (lysine (K)-specific demethylase 6A, like): acts upstream of or within, IMP PMID:17851529
- klhl12 (kelch like family member 12): acts upstream of or within, IGI with wnt8a PMID:16547521
- mafba (MAF bZIP transcription factor Ba): acts upstream of or within, IMP PMID:15342476
- ncor1 (nuclear receptor corepressor 1): acts upstream of or within, IMP PMID:19735730
- notch1a (notch receptor 1a): acts upstream of or within, IMP PMID:9007237 | involved in, IEA
- notum1a (notum, palmitoleoyl-protein carboxylesterase a): acts upstream of or within, IMP PMID:23293289
- pax6b (paired box 6b): acts upstream of or within, IMP PMID:17010333
- shha (sonic hedgehog signaling molecule a): acts upstream of or within, IMP PMID:10518498; IGI with ZFIN:ZDB-GENO-010426-2, ZFIN:ZDB-GENO-980202-1194 PMID:12588855
- smo (smoothened, frizzled class receptor): acts upstream of or within, IMP PMID:12588855
- tbx6 (T-box transcription factor 6): acts upstream of or within, IMP PMID:9007237
- wnt8a (wingless-type MMTV integration site family, member 8a): acts upstream of or within, IMP PMID:11566861; IMP PMID:11703928; IMP PMID:14757644; IMP PMID:15366022; 5 more
- zbtb4 (zinc finger and BTB domain containing 4): acts upstream of or within, IDA PMID:20978132

Genes annotated directly: involved in, IBA (30):
- helt (helt bHLH transcription factor)
- her4.3 (hairy-related 4, tandem duplicate 3)
- her4.4 (hairy-related 4, tandem duplicate 4)
- her8.2 (hairy-related 8.2)
- her8a (hairy-related 8a)
- hey1 (hes related family bHLH transcription factor with YRPW motif 1)
- hey2 (hes related family bHLH transcription factor with YRPW motif 2)
- heyl (hes related family bHLH transcription factor with YRPW motif like)
- hoxa3a (homeobox A3a)
- hoxa4a (homeobox A4a)
- hoxa5a (homeobox A5a)
- hoxa9a (homeobox A9a)
- hoxa9b (homeobox A9b)
- hoxb3a (homeobox B3a)
- hoxb4a (homeobox B4a)
- hoxb5a (homeobox B5a)
- hoxb5b (homeobox B5b)
- hoxb6a (homeobox B6a)
- hoxb6b (homeobox B6b)
- hoxb7a (homeobox B7a)
- hoxb9a (homeobox B9a)
- hoxc3a (homeobox C3a)
- hoxc4a (homeobox C4a)
- hoxc5a (homeobox C5a)
- hoxc6a (homeobox C6a)
- hoxc6b (homeobox C6b)
- hoxc9a (homeobox C9a)
- hoxd3a (homeobox D3a)
- hoxd4a (homeobox D4a)
- hoxd9a (homeobox D9a)

Genes annotated directly: involved in, ISS (4):
- hhex (hematopoietically expressed homeobox)
- nr6a1b (nuclear receptor subfamily 6, group A, member 1b)
- lhx1a (LIM homeobox 1a)
- nr6a1a (nuclear receptor subfamily 6, group A, member 1a)

Further genes annotated to more specific terms (106):
- ccdc80 (coiled-coil domain containing 80)
- fn1a (fibronectin 1a)
- foxh1 (forkhead box H1)
- rgs18 (regulator of G protein signaling 18)
- kcnh1a (potassium voltage-gated channel subfamily H member 1a)
- nin (ninein (GSK3B interacting protein))
- fxr1 (FMR1 autosomal homolog 1)
- ldb3a (LIM domain binding 3a)
- chd7 (chromodomain helicase DNA binding protein 7)
- smad2 (SMAD family member 2)
- mapk14a (mitogen-activated protein kinase 14a)
- kcnh1b (potassium voltage-gated channel subfamily H member 1b)
- efna5b (ephrin A5b)
- tcf7 (transcription factor 7)
- chrd (chordin)
- otx2b (orthodenticle homeobox 2b)
- supt6h (SPT6 homolog, histone chaperone and transcription elongation factor)
- grhl3 (grainyhead like transcription factor 3)
- slc7a6os (solute carrier family 7 member 6 opposite strand)
- stk31 (serine/threonine kinase 31)
- cdc42se1 (CDC42 small effector 1)
- ptprub (protein tyrosine phosphatase receptor type Ub)
- bbs4 (Bardet-Biedl syndrome 4)
- sspo (SCO-spondin)
- lmx1bb (LIM homeobox transcription factor 1, beta b)
- rarab (retinoic acid receptor, alpha b)
- dctn2 (dynactin subunit 2)
- cactin (cactin)
- prmt8b (protein arginine methyltransferase 8b)
- otx2a (orthodenticle homeobox 2a)
- mef2aa (myocyte enhancer factor 2aa)
- ripply1 (ripply transcriptional repressor 1)
- tcf7l1a (transcription factor 7 like 1a)
- tbxta (T-box transcription factor Ta)
- pld6 (phospholipase D family, member 6)
- apc (APC regulator of WNT signaling pathway)
- axin1 (axin 1)
- rbm24b (RNA binding motif protein 24b)
- pxna (paxillin a)
- naa35 (N-alpha-acetyltransferase 35, NatC auxiliary subunit)
- tdgf1 (teratocarcinoma-derived growth factor 1)
- wnt1 (wingless-type MMTV integration site family, member 1)
- ptpn21 (protein tyrosine phosphatase non-receptor type 21)
- naa50 (N-alpha-acetyltransferase 50, NatE catalytic subunit)
- crim1 (cysteine rich transmembrane BMP regulator 1 (chordin-like))
- rbm24a (RNA binding motif protein 24a)
- vangl2 (VANGL planar cell polarity protein 2)
- sfpq (splicing factor proline/glutamine-rich)
- tcf7l2 (transcription factor 7 like 2)
- foxl2b (forkhead box L2b)
- nkd1 (NKD inhibitor of WNT signaling pathway 1)
- epha3 (eph receptor A3)
- krit1 (KRIT1 ankyrin repeat containing)
- pdlim7 (PDZ and LIM domain 7)
- tdrd7a (tudor domain containing 7 a)
- kif22 (kinesin family member 22)
- pnpla6 (patatin-like phospholipase domain containing 6)
- cdh2 (cadherin 2, type 1, N-cadherin (neuronal))
- cnpy1 (canopy FGF signaling regulator 1)
- myh9b (myosin, heavy chain 9b, non-muscle)
- foxc1a (forkhead box C1a)
- zeb2a (zinc finger E-box binding homeobox 2a)
- smarca1 (SNF2 related chromatin remodeling ATPase 1)
- ppp2r3a (protein phosphatase 2, regulatory subunit B'', alpha)
- tdrd5 (tudor domain containing 5)
- myh10 (myosin, heavy chain 10, non-muscle)
- ripply2 (ripply transcriptional repressor 2)
- rela (RELA proto-oncogene, NF-kB subunit a)
- bcl2l10 (BCL2 like 10)
- rnf2 (ring finger protein 2)
- tdrd7b (tudor domain containing 7 b)
- ccm2 (CCM2 scaffold protein)
- myhz1.1 (myosin, heavy polypeptide 1.1, skeletal muscle)
- scube2 (signal peptide, CUB domain, EGF-like 2)
- rapgef1a (Rap guanine nucleotide exchange factor (GEF) 1a)
- pax8 (paired box 8)
- lef1 (lymphoid enhancer binding factor 1)
- mib1 (MIB E3 ubiquitin protein ligase 1)
- sall1a (spalt-like transcription factor 1a)
- her11 (hairy-related 11)
- wls (Wnt ligand secretion mediator)
- bptf (bromodomain PHD finger transcription factor)
- rap1b (RAP1B, member of RAS oncogene family)
- chuk (component of inhibitor of nuclear factor kappa B kinase complex)
- rnf152 (ring finger protein 152)
- pum1 (pumilio RNA-binding family member 1)
- buc (bucky ball)
- hdac1 (histone deacetylase 1)
- hnf1bb (HNF1 homeobox Bb)
- tdrd1 (tudor domain containing 1)
- adar (adenosine deaminase RNA specific)
- pou5f3 (POU domain, class 5, transcription factor 3)
- tdrd15 (tudor domain containing 15)
- tcf7l1b (transcription factor 7 like 1b)
- wnt5b (wingless-type MMTV integration site family, member 5b)
- ccm2l (CCM2 like scaffold protein)
- neo1a (neogenin 1a)
- ephb4b (eph receptor B4b)
- sbno1 (strawberry notch homolog 1 (Drosophila))
- cyp26a1 (cytochrome P450 family 26 subfamily A member 1)
- gsc (goosecoid)
- tdrd6b (tudor domain containing 6b)
- wnt10b (wingless-type MMTV integration site family, member 10b)
- prrc1 (proline-rich coiled-coil 1)
- tdrd6a (tudor domain containing 6a)
- map3k3 (mitogen-activated protein kinase kinase kinase 3)
